Exc L5 Rorb Med8 (id:214)
Homo sapiens, Enrichr library HuBMAP ASCT plus B augmented w RNAseq Coexpression

Set type: marker genes of a cell type
Resource: https://hubmapconsortium.github.io/ccf-asct-reporter/

Genes (98):
- LAMA1 (laminin subunit alpha 1)
- NES (nestin)
- HAPLN1 (hyaluronan and proteoglycan link protein 1)
- PTPRD (protein tyrosine phosphatase receptor type D)
- GAP43 (growth associated protein 43)
- DPYSL3 (dihydropyrimidinase like 3)
- PAPPA2 (pappalysin 2)
- RBP1 (retinol binding protein 1)
- CNTN1 (contactin 1)
- VAT1L (vesicle amine transport 1 like)
- SALL3 (spalt like transcription factor 3)
- MAGEL2 (MAGE family member L2)
- ADGRL2 (adhesion G protein-coupled receptor L2)
- ZNF532 (zinc finger protein 532)
- COL22A1 (collagen type XXII alpha 1 chain)
- TUBB2B (tubulin beta 2B class IIb)
- KCNIP1 (potassium voltage-gated channel interacting protein 1)
- SORCS1 (sortilin related VPS10 domain containing receptor 1)
- DKK3 (dickkopf Wnt signaling pathway inhibitor 3)
- PABPC5 (poly(A) binding protein cytoplasmic 5)
- NPFFR2 (neuropeptide FF receptor 2)
- LINGO1 (leucine rich repeat and Ig domain containing 1)
- NXPH2 (neurexophilin 2)
- DZIP1 (DAZ interacting zinc finger protein 1)
- TMEM200C (transmembrane protein 200C)
- KIF1A (kinesin family member 1A)
- PCDHB5 (protocadherin beta 5)
- SPSB4 (splA/ryanodine receptor domain and SOCS box containing 4)
- CSRNP3 (cysteine and serine rich nuclear protein 3)
- MARK1 (microtubule affinity regulating kinase 1)
- CRMP1 (collapsin response mediator protein 1)
- NKAIN4 (sodium/potassium transporting ATPase interacting 4)
- PHF21B (PHD finger protein 21B)
- ASTN1 (astrotactin 1)
- GUCA1A (guanylate cyclase activator 1A)
- TENM3 (teneurin transmembrane protein 3)
- PCDHA11 (protocadherin alpha 11)
- KCTD8 (potassium channel tetramerization domain containing 8)
- CRISPLD1 (cysteine rich secretory protein LCCL domain containing 1)
- PTN (pleiotrophin)
- SLC6A15 (solute carrier family 6 member 15)
- DCAF12L2 (DDB1 and CUL4 associated factor 12 like 2)
- PCDHA12 (protocadherin alpha 12)
- ZNF423 (zinc finger protein 423)
- ADGRL3 (adhesion G protein-coupled receptor L3)
- LRCH2 (leucine rich repeats and calponin homology domain containing 2)
- ANK2 (ankyrin 2)
- CDH2 (cadherin 2)
- HCN4 (hyperpolarization activated cyclic nucleotide gated potassium channel 4)
- PCDHA2 (protocadherin alpha 2)
- IL17RD (interleukin 17 receptor D)
- MYO3A (myosin IIIA)
- NRG3 (neuregulin 3)
- TRO (trophinin)
- GRM8 (glutamate metabotropic receptor 8)
- IGLON5 (IgLON family member 5)
- COL4A1 (collagen type IV alpha 1 chain)
- SALL1 (spalt like transcription factor 1)
- CACNA2D1 (calcium voltage-gated channel auxiliary subunit alpha2delta 1)
- PCDHA3 (protocadherin alpha 3)
- CACNG7 (calcium voltage-gated channel auxiliary subunit gamma 7)
- ST8SIA2 (ST8 alpha-N-acetyl-neuraminide alpha-2,8-sialyltransferase 2)
- FBXL7 (F-box and leucine rich repeat protein 7)
- CADM3 (cell adhesion molecule 3)
- NTM (neurotrimin)
- DOK5 (docking protein 5)
- VANGL2 (VANGL planar cell polarity protein 2)
- SEMA5B (semaphorin 5B)
- ZNF334 (zinc finger protein 334)
- ADCY8 (adenylate cyclase 8)
- PLPPR5 (phospholipid phosphatase related 5)
- ST6GALNAC5 (ST6 N-acetylgalactosaminide alpha-2,6-sialyltransferase 5)
- NLGN4X (neuroligin 4 X-linked)
- PTPRZ1 (protein tyrosine phosphatase receptor type Z1)
- UNC5D (unc-5 netrin receptor D)
- ADAMTS3 (ADAM metallopeptidase with thrombospondin type 1 motif 3)
- BRINP1 (BMP/retinoic acid inducible neural specific 1)
- MMP16 (matrix metallopeptidase 16)
- GJA1 (gap junction protein alpha 1)
- COL11A1 (collagen type XI alpha 1 chain)
- MEGF10 (multiple EGF like domains 10)
- SFRP1 (secreted frizzled related protein 1)
- IGDCC4 (immunoglobulin superfamily DCC subclass member 4)
- EFNB3 (ephrin B3)
- DCAF12L1 (DDB1 and CUL4 associated factor 12 like 1)
- CCKBR (cholecystokinin B receptor)
- KCNT2 (potassium sodium-activated channel subfamily T member 2)
- LRRTM1 (leucine rich repeat transmembrane neuronal 1)
- GRID2 (glutamate ionotropic receptor delta type subunit 2)
- TCEAL7 (transcription elongation factor A like 7)
- FAT3 (FAT atypical cadherin 3)
- PCDHB2 (protocadherin beta 2)
- GAL3ST3 (galactose-3-O-sulfotransferase 3)
- FBN3 (fibrillin 3)
- CLDN6 (claudin 6)
- THY1 (Thy-1 cell surface antigen)
- COL4A2 (collagen type IV alpha 2 chain)
- PDPN (podoplanin)
